# hsa-miR-192-5p

Organism: Homo sapiens
Source: DIANA-TarBase v9

Targets supported by Chimeric fragments (6):
CBFB CTDSP2 GPR63 LIN7C MRPL3 SOX4

Targets supported by Chimeric fragments, Microarrays (1):
- SEC23B (SEC23 homolog B, COPII component)

Targets supported by HITS-CLIP (184):
DNAAF9, WNK1, SPECC1L-ADORA2A, MYCBP2, SETD2, ST8SIA3, MMP16, ATG2A, PDZD2, CTR9, ZBTB4, DRP2, ARMCX5-GPRASP2, POLH, RBL1, PRRX1, COG5, COMMD7, SPECC1L, DHX15, VPS26B, GRAMD1A, CCNB1IP1, ZFC3H1, HOMER1,
PECAM1, MAN2A1, TCP11L2, PPP1CC, AC005726.1, LRCH1, LMBR1, DMXL1, CLCN3, AKT3, AGRN, PCCA, HSDL2, BTBD9, FRY, TANC2, PSMD14, CLVS2, SEC24A, YWHAZ, CNOT12, PRP4K, PKD1, ZNF24, SRSF10,
PC, MYO5C, TIGD2, CEP85L, ELP4, ZNF281, TM9SF3, TECRL, PCDH19, UTP25, EHD1, RAPGEF5, DLD, SNX6, STXBP6, STXBP5, SLC8A1, ENSG00000267699, CDC27, ANKRD12, FZD5, HSPA4, CLPTM1, ELF2, SGTB,
CMSS1, BRD3, TLN2, FIP1L1, CSE1L, CTNND2, TMEM8B, CKS2, AHCYL1, ENSG00000285382, ING1, NHERF1, FBXL20, TTN, NR3C1, VTI1B, RAB7A, SPG7, GDI2, USP6NL, SEPTIN7, SMAD4, SMG7, SLC33A1, LNX2,
POGK, TOP2B, PPP6C, ANKRD28, SLC39A6, GIT2, GPR22, ASXL3, MTMR10, VLDLR, C11orf87, PPM1E, PSMB3, ENSG00000285827, ZFYVE16, NAA15, BRD10, CADM2, VPS13B, VAPB, RSKR, DSCAM, COPE, NAA25, GEMIN4,
SLC5A3, ARHGEF26, PTBP3, KCNQ5, MSI2, DPY19L3, PIP4K2B, YY1, FLOT1, NDUFB5, NBEA, SYT14, ANKS1A, RSPRY1, RBM27, ACAT1, CLTC, NR6A1, PPP3CA, ESR1, PHF8, ZNF644, SYN3, SMARCAD1, MTPN,
SENP3, GPRASP3, PRTG, USP24, LMO7, EPB41L4A, NBEAL1, PROK2, SNX24, INPP4A, FHOD3, NUP214, MTMR1, NOS1AP, FBXO9, PTPRZ1, ENSG00000282278, UBE2Q2, ARHGAP10, ABI2, ARHGAP5, SCO1, ENSG00000284952, NAPEPLD, CNOT6L,
TNKS, ADGRL2, SRPK1, UCHL5, SRGAP2, GABRA2, CTTNBP2NL, DENND5B, ANKRD26

Targets supported by HITS-CLIP, Luciferase Reporter Assay (1):
CAV1

Targets supported by HITS-CLIP, Microarrays (36):
- ACVR2A (activin A receptor type 2A)
- ADGRG6 (adhesion G protein-coupled receptor G6)
- ALCAM (activated leukocyte cell adhesion molecule)
- AP3M2 (adaptor related protein complex 3 subunit mu 2)
- ARFGEF1 (ARF guanine nucleotide exchange factor 1)
- CEMIP2 (cell migration inducing hyaluronidase 2)
- CERS6 (ceramide synthase 6)
- CRLF3 (cytokine receptor like factor 3)
- CTCF (CCCTC-binding factor)
- DST (dystonin)
- EGR1 (early growth response 1)
- FNDC3B (fibronectin type III domain containing 3B)
- GPR37 (G protein-coupled receptor 37)
- HIBADH (3-hydroxyisobutyrate dehydrogenase)
- KHDRBS3 (KH RNA binding domain containing, signal transduction associated 3)
- KLHL15 (kelch like family member 15)
- KLHL8 (kelch like family member 8)
- LIMS1 (LIM zinc finger domain containing 1)
- LSM14B (LSM family member 14B)
- MCM6 (minichromosome maintenance complex component 6)
- NCOA3 (nuclear receptor coactivator 3)
- NMI (N-myc and STAT interactor)
- PCGF5 (polycomb group ring finger 5)
- PKP4 (plakophilin 4)
- RAB2A (RAB2A, member RAS oncogene family)
- RNF141 (ring finger protein 141)
- SLC35F3 (solute carrier family 35 member F3)
- SLC71A2 (solute carrier family 71 member 2)
- SPCS3 (signal peptidase complex subunit 3)
- TENT4A (terminal nucleotidyltransferase 4A)
- TMEM200A (transmembrane protein 200A)
- TTF2 (transcription termination factor 2)
- UBL3 (ubiquitin like 3)
- UVRAG (UV radiation resistance associated)
- XPO1 (exportin 1)
- ZBTB34 (zinc finger and BTB domain containing 34)

Targets supported by HITS-CLIP, Microarrays, PAR-CLIP (13):
CLSTN1, PRICKLE1, BMPR2, DICER1, NKRF, ZNF267, MXI1, ARL4C, MDM4, SS18, MAP1LC3B, USP34, MACIR

Targets supported by HITS-CLIP, Microarrays, PAR-CLIP, qCLASH (3):
- NAA50 (N-alpha-acetyltransferase 50, NatE catalytic subunit)
- KIF5B (kinesin family member 5B)
- SCD (stearoyl-CoA desaturase)

Targets supported by HITS-CLIP, Microarrays, qCLASH (1):
- TOR1AIP1 (torsin 1A interacting protein 1)

Targets supported by HITS-CLIP, PAR-CLIP (52):
- ACAT2 (acetyl-CoA acetyltransferase 2)
- ACTB (actin beta)
- ARIH1 (ariadne RBR E3 ubiquitin protein ligase 1)
- ASH1L (ASH1 like histone lysine methyltransferase)
- CNOT2 (CCR4-NOT transcription complex subunit 2)
- CPEB3 (cytoplasmic polyadenylation element binding protein 3)
- DDX6 (DEAD-box helicase 6)
- DIAPH1 (diaphanous related formin 1)
- DYNC1H1 (dynein cytoplasmic 1 heavy chain 1)
- EIF2B3 (eukaryotic translation initiation factor 2B subunit gamma)
- EIF2S3 (eukaryotic translation initiation factor 2 subunit gamma)
- EREG (epiregulin)
- FAM120A (family with sequence similarity 120 member A)
- HECTD1 (HECT domain E3 ubiquitin protein ligase 1)
- HIF1AN (hypoxia inducible factor 1 subunit alpha inhibitor)
- HNRNPF (heterogeneous nuclear ribonucleoprotein F)
- HSP90AB1 (heat shock protein 90 alpha family class B member 1)
- KDM3B (lysine demethylase 3B)
- KMT2A (lysine methyltransferase 2A)
- KPNA3 (karyopherin subunit alpha 3)
- MBNL1 (muscleblind like splicing regulator 1)
- MED13 (mediator complex subunit 13)
- MLEC (malectin)
- MTMR3 (myotubularin related protein 3)
- MTMR4 (myotubularin related protein 4)
- NCAPG (non-SMC condensin I complex subunit G)
- NF1 (neurofibromin 1)
- NFAT5 (nuclear factor of activated T cells 5)
- NONO (non-POU domain containing octamer binding)
- NUP188 (nucleoporin 188)
- OGA (O-GlcNAcase)
- PCF11 (PCF11 cleavage and polyadenylation factor subunit)
- PFKL (phosphofructokinase, liver type)
- PIP4P1 (phosphatidylinositol-4,5-bisphosphate 4-phosphatase 1)
- PTPN1 (protein tyrosine phosphatase non-receptor type 1)
- PTPN11 (protein tyrosine phosphatase non-receptor type 11)
- RAF1 (Raf-1 proto-oncogene, serine/threonine kinase)
- RALGAPA1 (Ral GTPase activating protein catalytic subunit alpha 1)
- RETREG2 (reticulophagy regulator family member 2)
- RGP1 (RGP1 partner of RAB6A GEF complex)
- SESN3 (sestrin 3)
- SON (SON DNA and RNA binding protein)
- SPIN1 (spindlin 1)
- SPTAN1 (spectrin alpha, non-erythrocytic 1)
- SRSF7 (serine and arginine rich splicing factor 7)
- SSH2 (slingshot protein phosphatase 2)
- TAF6 (TATA-box binding protein associated factor 6)
- TM9SF2 (transmembrane 9 superfamily member 2)
- TNRC6C (trinucleotide repeat containing adaptor 6C)
- WARS1 (tryptophanyl-tRNA synthetase 1)
- YTHDF2 (YTH N6-methyladenosine RNA binding protein F2)
- ZNF160 (zinc finger protein 160)

Targets supported by HITS-CLIP, PAR-CLIP, qCLASH (5):
BCL2L11, FAT1, KDM6A, KPNA6, MKNK2

Targets supported by HITS-CLIP, qCLASH (5):
CALM1 CAND1 COX5A MARCKSL1 NEDD4L

Targets supported by Luciferase Reporter Assay (2):
RFX6, CXCL2

Targets supported by Luciferase Reporter Assay, Microarrays (9):
ACVR2B, BCL2, DTL, HRH1, MCM10, PRPF38A, RACGAP1, SEPTIN10, SMARCB1

Targets supported by Luciferase Reporter Assay, Microarrays, PAR-CLIP (1):
MIS12

Targets supported by Luciferase Reporter Assay, Microarrays, PAR-CLIP, Western Blot (1):
- LMNB2 (lamin B2)

Targets supported by Luciferase Reporter Assay, Microarrays, PAR-CLIP, qCLASH (1):
- DLG5 (discs large MAGUK scaffold protein 5)

Targets supported by Luciferase Reporter Assay, Microarrays, Western Blot (3):
CDC7, CUL5, MAD2L1

Targets supported by Luciferase Reporter Assay, Microarrays, qCLASH (1):
- ERCC3 (ERCC excision repair 3, TFIIH core complex helicase subunit)

Targets supported by Microarrays (693):
CENPK, FANCM, MRPL50, PRKAR1A, IMPA1, ZNF611, FAM110C, NUFIP1, SMC2, IQGAP1, NPHP3-ACAD11, SAYSD1, KIF14, CCNY, CKAP2L, PXDC1, FBXW2, IQCC, LARP1B, GRHL1, TOPBP1, EFCAB11, C18orf54, TTPA, ZNF215,
ZNF449, TMC3, TRIM59, OSBPL10, MTERF3, WNT3, RADX, CDKN3, ENTREP1, AKAP7, CCSAP, CDON, IFRD1, ZNF45, LAMTOR5, WWC3, ASPH, ENTPD7, SP4, CDCA4, ZNF346, APOLD1, NT5M, KDM4D, BTNL9,
VASH2, FBN1, HOXA10, GAREM2, DNAL1, ERCC6, TRAF3IP3, KIF24, SLC39A9, RFC4, PTS, PARP16, AGPAT5, ALDH9A1, SYNGR1, NUF2, GPSM2, PSMC3IP, WDR47, SLC35B4, ZC3H12C, NOXO1, CCDC18, CLIP4, ATP5MG,
PRADC1, BBS7, RAB3B, ZFYVE28, C1orf198, CENPA, EPM2AIP1, ARHGAP11A, TDP1, STIL, NCEH1, FAM241B, OVOL1, PPM1A, KLF10, LHFPL6, MBNL3, PHF6, LRP8, PAK6, DUSP16, FADS1, FLVCR1, RAD54B, CPSF6,
ITGB1, USP45, COCH, NDE1, RET, OBI1, KNL1, FBXO3, ID2, AASDHPPT, FAM222A, ERFE, ANLN, FZD1, PDLIM3, CEP128, CLK1, RNASEL, TRPC1, CTNNBIP1, CUZD1, CLVS1, POLA2, N4BP2, TOR1B,
CADPS2, SEC63, SLC19A2, TBL1X, ATAD1, FZD7, KPNA5, CORO2B, RTKN2, TMTC2, ARHGAP19, STX7, TDG, MT1F, UNG, ATAD2, OTUD1, ERCC6L, SNRPD1, ALDH5A1, TEX30, PPAT, ELOVL5, GCH1, RMI1,
CD83, TNFSF13, KBTBD11, AKAP11, EML1, ACSF3, HAUS3, CHSY3, THBD, GPR137C, CA8, UGT8, INPP5F, AFAP1L1, VXN, HJURP, FBXO5, EPS8, TICRR, ZNF652, NRG4, RAP1GAP, CNEP1R1, FEN1, UBASH3B,
HYCC1, ZBTB10, ZNF165, ASRGL1, MIS18BP1, NEK1, UACA, UPP1, PHTF2, SLC25A51, GPR180, STAMBPL1, ELOA, ZNF200, ATRNL1, NIPA1, WDR76, ARL2BP, SGMS2, CDKN2A, PAWR, OTUD3, BLM, RAD1, MMP20,
C1QTNF3-AMACR, NMU, TMEM17, SAMD13, LIMCH1, ERMP1, DDHD1, CEP19, SLC16A14, FAM120AOS, NOL12, CHM, INIP, CDKN2D, BUB1B, SH3BP4, DNAJC3, FAM20B, RAB40B, XK, SLC1A4, RPS6KB1, MNS1, CKAP4, ZNF184,
ZXDC, PSRC1, ZNF385B, HMMR, NBN, GINM1, ZMYND11, SPATA13, SLC25A30, DSN1, SLF1, ATG4A, HADH, CCZ1, GLCCI1, KCNS3, TRAIP, IFNLR1, UBE2V2, PXDN, UBIAD1, RNPC3, SLC39A8, PPP2R2D, BORA,
SMARCA2, HYLS1, DIMT1, ZNF273, B3GALNT1, GNRH1, FGF2, IRAK1, SLC16A7, CKLF, ST3GAL6, EPDR1, PRPS2, TTK, MAPK9, SCRN3, CAB39L, MSRB3, KDM1B, BTF3L4, ERCC4, RHOBTB3, STOX2, SLC68A1, C16orf46,
PLCE1, MCM9, BGLAP, RAB8B, SLC16A6, NFIB, FAM241A, SARAF, MELTF, CHPT1, ACTR1B, LRRC58, KLHL23, DNAJB4, NAB1, ZBTB18, TOR3A, CDC20, HESX1, ZNF573, SAMD3, GATB, SACK1D, TNFSF13B, MTMR12,
BICD1, ENPP4, MRTFB, SLC7A2, USP18, ELL2, BCL2L13, NEDD1, MAP6D1, EAF1, PIF1, APPL1, CLN6, PAFAH1B1, SNX13, PRNP, ARHGEF10, ANKRD13A, EXTL2, EIF2AK3, NEIL3, FHDC1, ENC1, COQ3, ID1,
PGAP4, HINT3, NREP, PRKD3, AP1S2, DDX3X, CYP4V2, INSIG1, COBLL1, SERTAD4, MTRFR, CREBL2, MIB1, AGL, LIN9, PCDH7, CHDH, CEP55, TRIP13, PLEKHF2, MSN, CMTM6, ZNF519, LEAP2, C1orf53,
BTC, B4GALT6, FBXO31, SOAT1, IL15, PLK4, MEX3B, OTUB2, GFOD1, FBXO4, KIF15, SGPP1, SRD5A1, THEM6, FANCI, UQCRC2, ZNF704, ZNF525, ZNF227, PIGX, BMAL2, USP14, GAB2, CD164, FAAP20,
KCTD12, CCDC174, MRPL13, FBXO25, RASSF8, SERAC1, HS3ST3B1, EAF2, E2F8, SLC7A11, L2HGDH, CAMK4, MSH6, PRKAA2, SLC35G1, RPAP3, TROAP, PITPNC1, STAM, OPA1, SLC26A2, RSRC1, SASS6, SATB2, CTPS2,
KIF23, CLK4, EOGT, ACSL1, SAP30, AHSA2P, CIB2, NFKBIZ, SGO2, ITGAV, TMEM169, CDC14A, ATF1, HACD3, CLSPN, NFYA, SPRY4, BARD1, TCHP, CCNO, RPGRIP1L, ANKRD6, KIAA1958, CFL2, PPP1R26,
CDC25A, RAB23, SIRT1, NSF, PLS3, CCDC15, ZNF248, NUDT15, TJP2, FAXC, ZNF816, HOOK3, LMLN, LARS1, SMC4, RAD21, SENP1, PRIMPOL, MOSMO, PHF10, ZFP30, DEAF1, PRRC1, RSBN1L, RCBTB2,
HAS3, CILK1, CNTNAP3, RBP7, NAA20, BMP2K, RAB27A, PPARG, CEP43, EPM2A, IRX4, HOXA13, CHST12, RNASE4, BIVM, KLHL42, VGLL3, ENDOD1, UBE2D1, DNAJC19, GATM, DCBLD2, C9orf163, SGCB, TMTC3,
FAIM, CCDC47, ALG10B, SLC46A3, KIF18A, ERICH5, CCNE1, TMTC4, ZNF85, RAB6C, MPZL1, TAF9B, EME1, TMEFF1, MMAB, CYP24A1, RFLNB, USP12, UBE2W, PTBP2, TMEM106A, ATAD5, DENND1A, HES6, KIAA1143,
NUCB2, CCDC7, SLC39A1, LIPA, LMNB1, BRCA2, NIN, VPS13C, EDRF1, EMB, IL6ST, MED22, ZDHHC2, ZNF114, CMPK2, TBC1D31, STK17B, DBF4B, POFUT4, PHC2, ALG10, GNAS, MRPL43, BRCA1, GALNT12,
PGM3, SLCO3A1, SPAG9, LRRFIP2, HSPA2, RPAP2, TARDBP, WWC2, TLCD5, NCAPH, CCDC121, ZNF226, RSBN1, SYNCRIP, MANF, ZIC5, IRAK4, ZFP1, HMGCS1, TFCP2L1, STK3, OSBPL6, SKA1, GULP1, NKX3-1,
PITPNB, CDK14, ABCB10, TPM4, CEP78, EEF1A2, IL17RB, ICAM3, CASP7, HBEGF, FAM199X, FBXO36, DEPDC1, IDI1, ANAPC10, ASPM, CENPI, ZBTB6, OGFRL1, FIRRM, PPP1CA, OSBPL8, GATAD1, PRRG4, NCBP1,
POGLUT3, CTH, B3GNT5, GARIN5A, ATG10, UBE2D2, C17orf58, DHFR2, LGMN, SH2B3, HCN3, ANG, CGNL1, FZD4, SNX10, KCNMB4, ZMYM1, PLEKHG2, TMED7, CCZ1B, NOB1, IL7, GEN1, FNBP1, IL1RAP,
MTSS1, PCOLCE2, MT1X, SPTBN1, EFNB2, APC, GPC4, LEPROTL1, USP1, LRIG1, MEIS2, REEP1, SAMHD1, HOXB9, EMC1, IL1R1, DNAJB5, PALS1, ZDHHC23, BRIP1, CCDC14, FUBP1, CMPK1, GPR19, RAB11FIP2,
HSPBAP1, CHML, ELOVL1, MTDH, CENPF, MOAP1, HCN4, TMPO, FAM111B, CDC50A, ZBTB14, THOP1, VANGL1, SPIN4, SANBR, ZNF443, FOXA1, JADE1, NPTXR, NHLRC3, PURA, MIPOL1, CENPE, BBOF1, TRPV1,
NIPAL1, PCSK9, PRSS23, NPNT, GRK3, TBC1D22B, C5orf34, LYPD6, POU2F1, SLC25A40, ZNF641, ACTR2, SLC9A5, BICRAL, SFR1, SCMH1, STXBP4, RNF6, RUFY3, TCFL5, PLAU, PTPRE, LYSMD3, PHTF1, PASK,
KIF5C, LRRC8C, ECT2, FERMT1, DEK, FKBP15, NHSL1, TMEM164, ZNF823, PARN, CHD7, GAS2L3, ROPN1L, SOWAHC, NDFIP2, CA13, RP9P, LRRCC1

Targets supported by Microarrays, PAR-CLIP (71):
CREBZF ZSWIM3 RNF26 RB1 NSD3 DYRK1A USP54 TRIM23 LRRFIP1 RECQL PLOD1 POLQ GABPB2 DDX50 RFWD3 TPGS2 ORC1 HYCC2 DIS3L EMC7 ESCO2 BCOR MAN2A2 EEA1 METTL9
EHBP1L1 COPS7A ZBTB33 HASPIN PANX1 ANAPC15 ARHGAP29 NUCKS1 PRDM4 ZNF320 PRIM1 TENT4B AMMECR1 WDCP TSLIG2 C21orf91 DEGS1 CRK MCAM CIT DBT KCTD15 SEC24D NSD2 MACF1
PHF19 UCK2 PODXL HERC2 TRIB3 RAB1A CEP295 AGO2 PLAGL2 DCP1A ATP6V1G1 NLK LYRM7 ZMAT3 KIF20A TRIM68 IGF1R NOD2 MKI67 PPP2R3B DNAJB9

Targets supported by Microarrays, PAR-CLIP, qCLASH (4):
- TOP1 (DNA topoisomerase I)
- PPP1R12A (protein phosphatase 1 regulatory subunit 12A)
- GID8 (GID complex subunit 8 homolog)
- PSMD6 (proteasome 26S subunit, non-ATPase 6)

Targets supported by Microarrays, qCLASH (16):
ACADSB, BLTP3A, C6orf62, DHCR24, FOS, LMAN1, MINDY2, MYB, PABPC4, PERP, PPP1CB, PTGR3, RIC8B, TCF7, TMED10, TUBGCP3

Targets supported by PAR-CLIP (798):
F2R UBAP2L TIGD6 CAPZA1 PCBP1 LDLRAD3 RHOT2 CDR2L TSTD2 NARF HEBP1 VKORC1L1 KLHL9 INVS RNF103 JAZF1 LEO1 SARM1 TRIP12 FNBP4 GRWD1 SRRM2 RERE LSM2 TAOK1
NUMB CFL1 KLHL13 SDE2 MAPRE2 C11orf58 BAZ1A WRNIP1 PLEKHO2 HSD17B10 DAXX SPSB1 EPHB1 AHNAK MIER3 ATP6AP1 EXOC7 NEU3 FLNC NAV1 IGFBP4 OSBP RPL18A ZNF516 HUWE1
TSHZ1 SIAH2 EMP1 CSK LRIG2 RCOR1 PLEKHA8 ZBTB37 EP300 CLU HBP1 PRR14L ANP32A SURF6 IGFN1 UBE2C TGFBR2 STAG1 ZNF90 USP11 FEM1C UBTD1 TFG ZBTB43 TGM2
KLF3 EIF2S2 TFRC RNF168 DCAKD ZC3H13 UBN1 SPEN HYOU1 PLIN3 PUM2 SERPINB5 TMPPE CHTOP ZNF695 C11orf68 CCNI2 PLCB3 CAD VAT1 EDC4 FGD4 TRMT10A STT3B CTNNA1
VMP1 PIGW SLIRP TEPSIN HTT CDADC1 NHSL3 POGZ CYCS INTS6 FOXJ3 PPP1R14C MRPL49 SETD5 SHKBP1 BLTP2 NUMA1 ARK2N CCNB1 MTSS2 SNX18 TMEM97 EIF2A SLC25A23 MEF2D
LARP4B MED13L PML CD226 CAPZB PPP2CA BCCIP ZZZ3 PRKAB2 KRI1 FOCAD RIPOR1 DAB2IP KLHL28 ZW10 CIC ENSG00000285304 CDK1 TNRC6B SPRED1 STK40 DOCK10 ZSWIM9 CCT3 P4HB
SMAD5 RAB3D LPAR1 TCF7L1 LIMK1 DKC1 EIF4G2 ACIN1 SRSF11 ZNF384 EIF5 WDR82 FOXK1 PIAS4 TTPAL ADCY6 RLIM PEX1 BCL9L TMUB2 PRKAB1 NR1D2 AKT1 MCM4 PDE12
NAT10 SLC35F2 MT-ND4 CYB561 ASAH1 PSMA7 OSMR NOTCH2 TEAD3 CABLES2 RCCD1 AP3D1 SRM GET3 FKBP14 FSCN1 SLC38A10 TCAF1 PPP1R2 DAP CENPW SLC39A10 ST3GAL2 SETD1A ATP2B4
RTL8A SOX9 OLFM1 SLC38A1 CNN2 LAMC1 ACBD5 RAC3 ZFHX3 ZNFX1 PIDD1 MINK1 MYC KIFC2 PICALM TXLNG TMEM185B ZNF629 KPNA2 DDR1 RNF125 TIAL1 PNPLA2 PCDH1 ZNF681
KDM2A PGRMC1 WWP2 TMEM127 CHD8 UBXN4 SLC25A25 MRPL19 SHC1 EXOSC3 H3-5 PGAP6 HIP1R RPL17-C18orf32 UTRN MED8 CACNA1B APOA1 STAT6 CNP CC2D1A TPR IFI30 POP7 SMURF1
CCR5 HOXC6 RNF111 AFAP1 FBRS NCBP2 TCF3 MARK4 TSNAX ADAR RAB11FIP1 OGT IQGAP3 RPL30 HNRNPAB GPRC5A POLR2F IQCH CUX1 PRPF40A RTCB ZNF638 ARID4B ATP2A2 HMGCR
PDAP1 RAB5B RGL1 CORO1C SPATA2 ARHGEF1 STS ZC3HAV1L GPANK1 RPP14 RPS11 GGA3 NFKB1 HIVEP2 AKIRIN1 CBX5 ARNT SMIM14 KLHL36 PPP2R5D SAMD4B LRP4 SLC35B2 DHX34 ATP6V1B2
TCF19 CYP26B1 BCL9 SYNPO DHX30 PLPPR2 CEP97 ZNF232 MRPL51 POM121 WSCD2 PLXNB2 NOLC1 AP1M2 RBM25 GRPEL1 IGFBP2 U2SURP PANK1 SMARCA4 UMPS RPL10 KMT2E PBK SH3GLB1
TXNIP SPTY2D1 THSD4 MADD PPP1R18 LRRC8A TMEM129 SLC2A1 ASB9 ZNF808 STPG1 B4GALT2 SLC16A5 SNAP47 MAP2K1 DSTYK INTS1 ZNF107 TNRC6A TRPC7 PROSER3 BRD2 CIAO2B SART1 RBMS2
HELZ ATG9A SMNDC1 ARID1A DNAJB1 KRR1 PIEZO1 MICOS10 EPRS1 ARL14EP PATL1 CEBPB HIC2 AEN ARAP1 KIAA1217 PHGDH HSPA5 SBNO1 TP53BP1 SUPT7L DLAT RNF216 MCM7 PFKP
ODC1 SSRP1 EFR3A SARS1 EEF1E1 TMED2 TMEM184B SENP5 TMCO1 G6PD DDX54 PCNX3 DDX5 PGS1 PTEN PPP1R7 SFSWAP ELP5 NFIX SMARCE1 MTCH1 COG3 TRPM5 STK10 HAPSTR1
CLIP1 CEP170B EPCAM CTNS HDLBP HNRNPU SREK1IP1 SCN8A RSRC2 ACTG1 ZBTB40 TMEM145 ASAP1 BABAM2 FHIP2A CBLL1 CCDC110 TEAD1 IMP4 OGDH TMEM201 RBM15B HNRNPA3 RBM12 ARHGAP35
UTP23 ITPRID2 IGBP1 TRIM47 CHD3 GANAB SREBF2 CLOCK NAT1 SIX4 HDGF NCKAP1 BCL11B PEA15 POLR1C SMARCD2 PGAM1 ARHGEF10L ZNF385A RPL35 STARD7 KIAA1549 HLTF HCFC1 POFUT1
NPIPB5 MYH9 IFT172 UBR4 RNF40 WDR73 PLEKHA2 PRSS8 DAG1 ZNF484 ATP13A3 PGK1 RALY PLCD3 WEE1 GDE1 FBXL19 CENPO TOB2 URB2 PRRC2A TXLNA EXOC6 DCXR LGALS3BP
RBBP7 SMCR8 SPRED2 SRF DDX17 FLNB SF3B1 PTPRF FBXO11 PLEKHG3 MRPS23 MED14 RNMT RMND5A TLN1 TUBA4A MCC RBM43 ARMC9 DPP9 EEF2 NUDT4 BOP1 DPF2 MGA
LIPH USF3 MAP6 DROSHA RBPMS PAPOLA PEDS1 TBC1D14 LY75 GGA1 CLPB CDCA3 ACLY KDM4A KPNB1 NME9 ANKRD44 ZRANB2 DUSP23 ALDH18A1 KLHL20 PPFIBP1 ZNF567 TINAGL1 MGAT4B
RPLP2 MEGF8 FMR1 ARPC5L URB1 COPA ATG14 CRTC3 VGLL4 ARF6 MBTPS1 COX14 GAL FASN MLLT6 RUSC2 RBSN C19orf12 TCF7L2 CDCP1 TMEM63B ZNF318 DOCK3 RPL3 DDX39B
CKAP2 SERTAD2 MARCHF5 SPTB ACACA DNAH11 PURB TANGO6 DDX23 DMAC2L CELSR3 RUSF1 PPP1R15B YRDC PPL UBE2G1 SLC7A1 CENPV KAT6A SREK1 CCHCR1 PELP1 LCOR CCT5 KRAS
TIMP2 ADNP BTBD7 PLEKHM2 FURIN MCM5 KCNC4 ZMYND8 SOS1 AARS1 ASXL1 MRPS30 TUBA1C RBM33 EPPK1 CCNL1 RBM15 TRIM4 MAPRE3 RPS13 TBC1D23 MAD2L1BP GGCX PSMC3 OXR1
VCL SPMAP1 TIMELESS PPP1R9B EIF2S1 SLC25A36 BAG6 DGAT2 ID4 STIP1 MED1 TAB2 MCM3 ZNF721 ITM2C MYO1D NFIC ZKSCAN1 DCTN5 PTPN4 SBF1 ZNF680 MUC5B NUCLEOLIN PLK1
USB1 EXTL1 TNFAIP2 CACUL1 KLF11 TBC1D2 BICDL1 MYOF MRPL10 SDR16C5 ERG28 MPHOSPH9 UHMK1 CCP110 ATP5F1B TTI2 MCUR1 DUSP2 HECTD4 RREB1 PGP CNTROB KHSRP NMT1 LTAP1
PRKX WIPF2 AGPAT1 CORO7 LPGAT1 TAOK2 RAB35 ANKRD33B GSE1 ATG4C RHOC SUGP2 USP5 DHX38 SERBP1 POLG TRPS1 RDH11 LLGL2 NELFCD LEF1 ZNF121 SGSH SLC16A3 IGF2
KMT2D CLCF1 TULP4 SEC16A PRKCSH ZNF134 CLDN4 PEG10 LUZP1 ADGRL1 NOTCH1 TIA1 BLCAP CDT1 HEATR9 CTTN AFDN TRUB2 XRN2 TOMM40 MFSD6 ABCE1 ATN1 MYH14 DOCK1
BUB3 DYNLL2 NDUFB10 PTER COXFA4 PRPF8 COPS6 MED15 VCAN MARCHF6 DIP2A EPOR HEG1 RAVER1 CDCA5 ARHGEF11 CSNK1A1 FOSL2 ASB6 DUSP18 ABCA2 TKT BAG3 DDIT3 RABL6
SYT1 ZNF480 TANC1 LRRC28 FLNA DNAJC5 RTEL1 SRSF9 VHL SOCS7 H2BC7 TBC1D10B RAB10 HSPA8 PLEKHA1 RAB5C DPH2 NUP58 SMG8 NECTIN3 SEL1L UBA52 DSP SLC52A2 EIF2B5
WDTC1 AKAP12 IER5 RPS9 F11R CASZ1 GNPTAB SMG9 PARK7 GTPBP2 FKBP8 FMNL1 DPH1 CALCOCO2 CCDC6 MLLT1 TSPAN17 UBR5 AMMECR1L RPIA MT-ND6 LCP1 E2F3 ZSWIM6 F13A1
ZNF100 DLG1 MCL1 ANKLE2 POLR1B KBTBD4 HIPK2 HNRNPDL NAV3 THRAP3 HSD3B7 SETD1B MYO10 CAVIN1 NUP62 EIF6 YWHAB APEX2 BSG ASCC3 MAGED2 ASGR1 MTOR

Targets supported by PAR-CLIP, qCLASH (24):
CNTNAP1, FANCA, EIF1, PRR12, EIF3A, ATP1A1, TIMCC, YWHAE, CCT4, POMP, FBRSL1, GPI, ETFB, DPYSL2, LRRC59, AMOTL2, GAPDH, ACTN4, MDM2, HNRNPM, ATL3, TOX3, ARPC4, YTHDC1

Targets supported by qCLASH (157):
ACBD3, ACTN1, ADPGK, AEBP2, ALG3, ANAPC1, ANKRD13C, ARF4, ARHGAP23, ARID5B, ARL8B, ATP11A, ATP1B1, ATP5MC3, BBC3, BCAR1, BHLHE40, BPTF, BUD23, CCDC80, CCL28, CCND1, CENPP, CEP76, CXCL5,
CYTH1, DARS1, DAZAP1, DCUN1D1, DDOST, DLG3, DNAJB12, DYNLT1, DYRK4, EDF1, EIF2AK4, EIF5A, ENSG00000268400, ENSG00000282034, ERO1A, FAF1, FAU, GARS1, GFM1, GFPT1, GNAI3, GNS, GOT2, H2BC26, HDAC1,
HEATR1, HIC1, HLA-C, HMGB2, HS2ST1, ILRUN, IMMT, INSR, IRAK2, JUNB, KIF21B, KPNA4, KRT18, LAP3, LGALS4, LONP2, LSR, LTBP1, MCFD2, MNAT1, MRFAP1L1, MRPL42, MT-ATP6, MT-CO1, MT-CO2,
MT-ND5, MTCH2, MYBBP1A, NET1, NFS1, NPM1, NUTM2D, OVCH2, PABPC1, PDLIM5, PDX1, PHKB, PIP5K1A, PLCG2, POLM, POLR1A, PPIH, PRC1, PSAT1, PSMB2, PSMD5, PSME4, RABEP1, RCC2, RMP24,
RNF11, RNF157, RPA2, RPL10A, RPL14, RPL39, RPL5, RPS28, RRAS2, SELENOS, SF3B2, SLC12A2, SLC30A7, SLC35D2, SLC35F5, SMC5, SNX2, SOHLH2, SPRING1, SRPRA, SYNJ2, TADA2B, TAF1B, TALDO1, TFAM,
TMC6, TMEM106B, TMEM256-PLSCR3, TMEM33, TMPRSS4, TNFRSF21, TOMM20, TRABD2A, TRIM28, TSC22D2, TSPAN6, TTC17, TUBB4B, UBALD2, UBE3C, UBR1, UTP6, WASHC4, WDR1, WDR90, XPO4, YBX2, YTHDF1, ZC3H15, ZCCHC14,
ZCCHC3, ZFP36, ZNF367, ZNF549, ZNF703, ZNF805, ZNF829
